central canal development
Danio rerio, Gene Ontology annotations

The process whose specific outcome is the formation of the central canal of the spinal cord from its formation to the mature structure. The central canal is a spinal cord structure that is part of the ventricular system and is filled with cerebral-spinal fluid and runs the length of the spinal cord.

Identifier: GO:0061524
Parent terms: is a animal gross anatomical part developmental process; part of spinal cord development
Aspect: biological process
Evidence codes: IMP mutant phenotype

Genes annotated directly (5):
- ccdc57 (coiled-coil domain containing 57): acts upstream of or within, IMP PMID:36862758
- cfap298 (cilia and flagella associated protein 298): acts upstream of or within, IMP PMID:31916933
- dnaaf1 (dynein axonemal assembly factor 1): acts upstream of or within, IMP PMID:31916933
- foxj1a (forkhead box J1a): acts upstream of or within, IMP PMID:31916933
- ift54 (intraflagellar transport 54): acts upstream of or within, IMP PMID:31916933
